Organism: Homo sapiens
Source: Rat Genome Database disease ontology annotations
Evidence codes: IAGP association of genotype and phenotype; ISO sequence orthology

Genes annotated directly (5):
- PBX3 (PBX homeobox 3): IAGP PMID:22426282
- GATA5 (GATA binding protein 5): IAGP from ClinVar PMID:25741868
- TAB2 (TGF-beta activated kinase 1 (MAP3K7) binding protein 2): IAGP PMID:20493459
- FLT4 (fms related receptor tyrosine kinase 4): IAGP from ClinVar
- PBX1 (PBX homeobox 1): ISO PMID:31625560

Further genes annotated to more specific terms (9):
XIRP2, GDF1, CRELD1, SMAD2, BMP7, PLXND1, CHEK2, ZIC3, NR2F2

Disease: Congenital Heart Defects, Multiple Types
Identifier: DOID:9008565
Parent terms: is a congenital heart disease
Child terms with annotated genes: visceral heterotaxy 1 (1); multiple types of congenital heart defects 6 (1); Congenital Heart Defects, Multiple Types, 7 (1); Congenital Heart Defects, Multiple Types, 4 (4); CONGENITAL HEART DEFECTS, MULTIPLE TYPES, 8, WITH OR WITHOUT HETEROTAXY (1); Congenital Heart Defects, Multiple Types, 9 (1); Congenital Heart Defects, Multiple Types, 3 (1); Congenital Heart Defects, Multiple Types, 2 (1); Congenital Heart Defects, Multiple Types, 5 (1)
